Organism: Xenopus tropicalis
Source: Alliance of Genome Resources disease annotations
Evidence codes: IEA electronic annotation

Associated genes (1):
- ndufb3 (NADH:ubiquinone oxidoreductase subunit B3): implicated via orthology, IEA based on NDUFB3 (Hsa)

Disease: nuclear type mitochondrial complex I deficiency 25
A nuclear type mitochondrial complex I deficiency that has material basis in homozygous and compound heterozygous mutation in the NDUFB3 gene on chromosome 2q33.1.
Identifier: DOID:0112067
Synonyms: MC1DN25
Parent terms: is a autosomal recessive disease; is a nuclear type mitochondrial complex I deficiency
